GO term: carnitine metabolic process, CoA-linked
Species: Danio rerio
Database: Gene Ontology annotations
Description: The chemical reactions and pathways involving carnitine, where metabolism is linked to CoA.
Identifier: GO:0019254
Synonyms: carnitine metabolism, CoA-linked
Parent terms: is a carnitine metabolic process
Aspect: biological process
Evidence codes: IBA biological aspect of ancestor

Genes annotated directly (1):
- cratb (carnitine O-acetyltransferase b): involved in, IBA
